Organism: Mus musculus
Source: Gene Ontology annotations
Aspect: biological process
Evidence codes: IDA direct assay; IMP mutant phenotype

Genes annotated directly (7):
- Dsn1 (DSN1 homolog, MIS12 kinetochore complex component): acts upstream of or within, IMP PMID:32483152
- Kpna1 (karyopherin subunit alpha 1): acts upstream of or within, IMP PMID:27434733
- Megf10 (multiple EGF-like-domains 10): involved in, IDA PMID:18056409
- Ndc80 (NDC80 kinetochore complex component): acts upstream of or within, IMP PMID:32483152
- Rtl1 (retrotransposon Gaglike 1): acts upstream of or within, IMP PMID:32878913 | involved in, IMP PMID:32878913
- Snhg15 (small nucleolar RNA host gene 15): acts upstream of or within, IMP PMID:32483152
- Sugt1 (SGT1, suppressor of G2 allele of SKP1 (S. cerevisiae)): acts upstream of or within, IDA PMID:32483152; IMP PMID:32483152

GO term: skeletal muscle satellite cell proliferation
The multiplication or reproduction of satellite cells, resulting in the expansion of the cell population. Satellite cells are quiescent cells that are located between the basal lamina and the plasmalemma of the muscle fiber, which are the main contributors to postnatal muscle growth. In adult muscle, satellite cells become activated to divide and differentiate in response to muscle damage.
Identifier: GO:0014841
Parent terms: is a skeletal muscle cell proliferation
